Organism: Homo sapiens
Source: Enrichr library Rummagene transcription factors
Set type: gene sets mined from supplementary tables of open-access papers
Resource: https://rummagene.com/

Genes (98):
ABCA6 ABCA9 ABCC5 ABI3BP ALDH1A3 ANTXR2 APOD ARSK ASPN BMP1 C1R C1S C3 C7 CCDC80 CD302 CDH11 CFH COL1A1 COL1A2 COL3A1 COL6A2 COL6A3 COLEC11 CPXM1
CST3 CTSK CXCL12 CYGB CYP1B1 DCN DESI2 EFEMP1 F2R F3 FAP FBLN1 FBLN5 FN1 GGT5 GOLT1B GPC3 HACD4 HBP1 HSD11B1 HTRA1 IGF1 IL1R1 ISLR KDELR3
LAMA2 LAMB1 LAMP5 LAYN LSP1 LTBP4 LUM MGP MGST1 MMP19 MMP2 MR1 MXRA8 NEGR1 NEIL1 OAF PDGFRA PIM1 PLTP PLXDC1 PLXDC2 PRPS2 PTGDS PTN RARRES1
RCN3 RPL13 SCN7A SCPEP1 SFRP2 SH3GL1 SLC19A2 SLC39A10 SPOCK1 SPON2 SPSB1 SRPX SRPX2 STT3B STXBP6 SVEP1 TAMALIN TMEM67 TNFAIP6 TPBG TSHZ2 ZFHX4 ZNF791

Set: PMC8323949-pcbi.1009228.s004.xlsx-LUM-N10 NR4A1
Study: PMC8323949
